oxidoreductase activity, acting on the CH-NH2 group of donors, NAD or NADP as acceptor
Schizosaccharomyces pombe, Gene Ontology annotations

Catalysis of an oxidation-reduction (redox) reaction in which a CH-NH2 group acts as a hydrogen or electron donor and reduces NAD+ or NADP.

Identifier: GO:0016639
Parent terms: is a oxidoreductase activity, acting on the CH-NH2 group of donors
Child terms with annotated genes: amino-acid dehydrogenase [NAD(P)+] activity (2)
Aspect: molecular function
Evidence codes: IEA electronic annotation

Genes annotated directly (2):
- gdh1 (NADP-specific glutamate dehydrogenase Gdh1): enables, IEA
- glt1 (glutamate synthase Glt1): enables, IEA

Further genes annotated to more specific terms (1):
- gdh2 (NAD-dependent glutamate dehydrogenase Gdh2)
